# PQBP1

Organism: Homo sapiens
Source: miEAA, NPInter mature

microRNAs (21):
hsa-miR-1307-3p, hsa-miR-136-3p, hsa-miR-145-3p, hsa-miR-149-3p, hsa-miR-187-3p, hsa-miR-199a-5p, hsa-miR-199b-5p, hsa-miR-300, hsa-miR-3129-5p, hsa-miR-3202, hsa-miR-33a-3p, hsa-miR-33b-3p, hsa-miR-346, hsa-miR-381-3p, hsa-miR-4290, hsa-miR-490-3p, hsa-miR-493-3p, hsa-miR-493-5p, hsa-miR-505-3p, hsa-miR-5195-3p, hsa-miR-615-3p
